Phenotype: decreased enterocyte apoptosis
Species: Mus musculus
Database: Mouse Genome Informatics, Mammalian Phenotype annotations of single-gene genotypes
Description: reduction in the timing or the number of enterocytes undergoing programmed cell death
Identifier: MP:0014234
Synonyms: reduced intestinal cell apoptosis; reduced intestinal epithelial cell apoptosis
Parent terms: is a abnormal enterocyte apoptosis

Genes whose perturbation gives this phenotype (12):
- Mir139 (microRNA 139): Mir139<em1Jwli>/Mir139<em1Jwli> PMID:27022656
- Hprt1 (hypoxanthine phosphoribosyltransferase 1): Hprt1<tm1(CAG-NRIP1)Vcls>/Hprt1<+> PMID:24667635; Hprt1<tm1(CAG-NRIP1)Vcls>/Y PMID:24667635
- Esr2 (estrogen receptor 2 (beta)): Esr2<tm1Unc>/Esr2<tm1Unc> PMID:16477031
- Muc2 (mucin 2): Muc2<tm1Avel>/Muc2<tm1Avel> PMID:11872843
- Trp53 (transformation related protein 53): Trp53<tm1Mlh>/Trp53<tm1Mlh> PMID:10097137
- Tgfb2 (transforming growth factor, beta 2): Tgfb2<tm1Doe>/Tgfb2<+> PMID:11984523
- Atp5if1 (ATP synthase inhibitory factor subunit 1): Atp5if1<em1Jpy>/Atp5if1<em1Jpy> PMID:34221868
- Map3k8 (mitogen-activated protein kinase kinase kinase 8): Map3k8<tm1.2Gkl>/Map3k8<tm1.2Gkl> PMID:23064365
- Sting1 (stimulator of interferon response cGAMP interactor 1): Sting1<gt>/Sting1<gt> PMID:30254094
- Tgfb3 (transforming growth factor, beta 3): Tgfb3<tm1Doe>/Tgfb3<+> PMID:11984523
- Dcc (DCC netrin 1 receptor): Dcc<tm1.1Mehl>/Dcc<tm1.1Mehl> PMID:22158121
- Naipc: Naipc<tm1.1Kmma>/Naipc<tm1.1Kmma> PMID:25732303
